calcium-ion regulated exocytosis
Macaca mulatta, Gene Ontology annotations

The release of intracellular molecules (e.g. hormones, matrix proteins) contained within a membrane-bounded vesicle by fusion of the vesicle with the plasma membrane of a cell, induced by a rise in cytosolic calcium-ion levels.

Identifier: GO:0017156
Synonyms: calcium ion-dependent exocytosis
Parent terms: is a regulated exocytosis
Child terms with annotated genes: calcium ion-regulated exocytosis of neurotransmitter (6); cortical granule exocytosis (1); acrosomal vesicle exocytosis (5); dense core granule exocytosis (9); calcium ion regulated lysosome exocytosis (2)
Aspect: biological process
Evidence codes: IEA electronic annotation

Genes annotated directly: involved in, IEA (4):
- RAB3A (RAB3A, member RAS oncogene family)
- PPP3CB (protein phosphatase 3 catalytic subunit beta)
- TSPAN18 (tetraspanin 18)
- SYN2 (synapsin II)

Further genes annotated to more specific terms (18):
- CADPS (calcium dependent secretion activator)
- CADPS2 (calcium dependent secretion activator 2)
- EQTN (equatorin)
- MYH9 (myosin heavy chain 9)
- RIMS1 (regulating synaptic membrane exocytosis 1)
- SNAP25 (synaptosome associated protein 25)
- STX1B (syntaxin 1B)
- STXBP1 (syntaxin binding protein 1)
- STXBP2 (syntaxin binding protein 2)
- STXBP3 (syntaxin binding protein 3)
- SYT1 (synaptotagmin 1)
- SYT11 (synaptotagmin 11)
- SYT6 (synaptotagmin 6)
- SYT7 (synaptotagmin 7)
- UNC13A (unc-13 homolog A)
- UNC13B (unc-13 homolog B)
- UNC13C (unc-13 homolog C)
- ZP4 (zona pellucida glycoprotein 4)
